Compound: PD012665
Species: Homo sapiens
Database: Probes & Drugs

Targets (18):
- RIPK2 (receptor interacting serine/threonine kinase 2): biochemical pActivity 6.92
- PRKD1 (protein kinase D1): biochemical pActivity 6.43; cellular pActivity 4.65
- CSK (C-terminal Src kinase): biochemical pActivity 5.71
- PRKD3 (protein kinase D3): biochemical pActivity 6.98
- CAMK2A (calcium/calmodulin dependent protein kinase II alpha): biochemical pActivity 7.01
- CDK2 (cyclin dependent kinase 2): biochemical pActivity 6.28
- SRC (SRC proto-oncogene, non-receptor tyrosine kinase): biochemical pActivity 5.89
- FYN (FYN proto-oncogene, Src family tyrosine kinase): biochemical pActivity 6.22
- CSNK1D (casein kinase 1 delta): biochemical pActivity 6.82
- PRKD2 (protein kinase D2): biochemical pActivity 6.88
- ABL1 (ABL proto-oncogene 1, non-receptor tyrosine kinase): biochemical pActivity 7.18
- CDPK1: biochemical pActivity 5.79
- PLD2 (phospholipase D2): biochemical pActivity 6.46
- PRKCE (protein kinase C epsilon): biochemical pActivity 7.68
- MAPK8 (mitogen-activated protein kinase 8): biochemical pActivity 6.39
- LCK (LCK proto-oncogene, Src family tyrosine kinase): biochemical pActivity 6.18
- PLD1 (phospholipase D1): biochemical pActivity 6.37
- PRKG1 (protein kinase cGMP-dependent 1): biochemical pActivity 5.79
